Organism: Homo sapiens
Source: Probes & Drugs

Targets (4):
- MEN1 (menin 1): biochemical pActivity 4.6
- RORC (RAR related orphan receptor C): biochemical pActivity 5.0
- ALDH1A1 (aldehyde dehydrogenase 1 family member A1): biochemical pActivity 4.55
- KMT2A (lysine methyltransferase 2A): biochemical pActivity 4.6

Compound: Scutellarein tetramethyl ether
